Organism: Pseudomonas aeruginosa PAO1
Source: Gene Ontology annotations
Aspect: molecular function
Evidence codes: IBA biological aspect of ancestor; IDA direct assay; IEA electronic annotation; IMP mutant phenotype

Genes annotated directly (2):
- glmM (phosphoglucosamine mutase): enables, IDA PMID:10913078; IBA; IEA
- algC: enables, IMP PMID:1903398; IMP PMID:22513190; IDA PMID:8050998; IEA; 1 more

GO term: phosphomannomutase activity
Catalysis of the reaction: alpha-D-mannose 1-phosphate = D-mannose 6-phosphate.
Identifier: GO:0004615
Parent terms: is a intramolecular phosphotransferase activity
